# hereditary von Willebrand disease

Organism: Homo sapiens
Source: GenCC gene-disease validity submissions

Genes (1):
- VWF (von Willebrand factor): definitive (autosomal dominant, ClinGen) PMID:108291 PMID:1415226

Identifier: MONDO:0019565
